Gene set: PMC3923659 F2
Species: Homo sapiens
Database: Enrichr library PFOCR Pathways 2023
Study: PMC3923659
Set type: genes read from a pathway figure of a published paper
Resource: https://pfocr.wikipathways.org/

Genes (18):
- ATF2 (activating transcription factor 2)
- ELK1 (ETS transcription factor ELK1)
- IFNG (interferon gamma)
- IL1B (interleukin 1 beta)
- IL1R1 (interleukin 1 receptor type 1)
- IL6 (interleukin 6)
- IRAK1 (interleukin 1 receptor associated kinase 1)
- IRAK2 (interleukin 1 receptor associated kinase 2)
- IRAK4 (interleukin 1 receptor associated kinase 4)
- IRF7 (interferon regulatory factor 7)
- MAPKAPK2 (MAPK activated protein kinase 2)
- MBP (myelin basic protein)
- MYD88 (MYD88 innate immune signal transduction adaptor)
- TAB1 (TGF-beta activated kinase 1 (MAP3K7) binding protein 1)
- TAB2 (TGF-beta activated kinase 1 (MAP3K7) binding protein 2)
- TAB3 (TGF-beta activated kinase 1 (MAP3K7) binding protein 3)
- TOLLIP (toll interacting protein)
- TRAF6 (TNF receptor associated factor 6)
